Organism: Homo sapiens
Source: Enrichr library DisGeNET
Set type: genes associated with a disease
Resource: https://www.disgenet.org

Genes (50):
- ABCC9 (ATP binding cassette subfamily C member 9)
- HYMAI (hydatidiform mole associated and imprinted)
- RMRP (RNA component of mitochondrial RNA processing endoribonuclease)
- DVL1 (dishevelled segment polarity protein 1)
- WNT5A (Wnt family member 5A)
- GLB1 (galactosidase beta 1)
- SH3PXD2B (SH3 and PX domains 2B)
- VPS13B (vacuolar protein sorting 13 homolog B)
- PLG (plasminogen)
- KCNH1 (potassium voltage-gated channel subfamily H member 1)
- ADAMTS2 (ADAM metallopeptidase with thrombospondin type 1 motif 2)
- SLC17A5 (solute carrier family 17 member 5)
- MMP2 (matrix metallopeptidase 2)
- PIGA (phosphatidylinositol glycan anchor biosynthesis class A)
- AGA (aspartylglucosaminidase)
- ANTXR2 (ANTXR cell adhesion molecule 2)
- SOS1 (SOS Ras/Rac guanine nucleotide exchange factor 1)
- FGF7 (fibroblast growth factor 7)
- ABCA5 (ATP binding cassette subfamily A member 5)
- FAM20C (FAM20C golgi associated secretory pathway kinase)
- C1S (complement C1s)
- FGF3 (fibroblast growth factor 3)
- ADAMTS3 (ADAM metallopeptidase with thrombospondin type 1 motif 3)
- NXN (nucleoredoxin)
- MMP14 (matrix metallopeptidase 14)
- C1R (complement C1r)
- KIF1A (kinesin family member 1A)
- ROR2 (ROR family WNT receptor 2)
- FZD2 (frizzled class receptor 2)
- FAT4 (FAT atypical cadherin 4)
- NFIX (nuclear factor I X)
- UBB (ubiquitin B)
- INSR (insulin receptor)
- REST (RE1 silencing transcription factor)
- FGFR2 (fibroblast growth factor receptor 2)
- PDGFB (platelet derived growth factor subunit B)
- CD96 (CD96 molecule)
- MGAT2 (alpha-1,6-mannosyl-glycoprotein 2-beta-N-acetylglucosaminyltransferase)
- SC5D (sterol-C5-desaturase)
- ZNHIT3 (zinc finger HIT-type containing 3)
- PLAGL1 (PLAG1 like zinc finger 1)
- FAM20A (FAM20A golgi associated secretory pathway pseudokinase)
- CCBE1 (collagen and calcium binding EGF domains 1)
- DVL3 (dishevelled segment polarity protein 3)
- DHCR7 (7-dehydrocholesterol reductase)
- IDUA (alpha-L-iduronidase)
- MAN2B1 (mannosidase alpha class 2B member 1)
- RIN2 (Ras and Rab interactor 2)
- ATP6V1B2 (ATPase H+ transporting V1 subunit B2)
- KCNJ6 (potassium inwardly rectifying channel subfamily J member 6)

Set: Gingival Hyperplasia
